Organism: Homo sapiens
Source: miEAA, NPInter mature

microRNAs (124):
- hsa-miR-105-3p
- hsa-miR-106a-3p
- hsa-miR-10b-3p
- hsa-miR-122-3p
- hsa-miR-1226-3p
- hsa-miR-1237-3p
- hsa-miR-124-3p
- hsa-miR-1265
- hsa-miR-1278
- hsa-miR-1284
- hsa-miR-132-3p
- hsa-miR-1323
- hsa-miR-134-5p
- hsa-miR-138-1-3p
- hsa-miR-144-3p
- hsa-miR-145-3p
- hsa-miR-16-2-3p
- hsa-miR-1825
- hsa-miR-190a-5p
- hsa-miR-190b-5p
- hsa-miR-1914-3p
- hsa-miR-195-3p
- hsa-miR-199a-3p
- hsa-miR-199b-3p
- hsa-miR-19a-3p
- hsa-miR-19b-1-5p
- hsa-miR-2053
- hsa-miR-2054
- hsa-miR-208a-3p
- hsa-miR-208b-3p
- hsa-miR-20a-3p
- hsa-miR-212-3p
- hsa-miR-216a-3p
- hsa-miR-216b-5p
- hsa-miR-221-3p
- hsa-miR-223-3p
- hsa-miR-24-2-5p
- hsa-miR-26a-1-3p
- hsa-miR-26a-2-3p
- hsa-miR-26b-3p
- hsa-miR-2861
- hsa-miR-297
- hsa-miR-302b-3p
- hsa-miR-302d-3p
- hsa-miR-3065-3p
- hsa-miR-3074-3p
- hsa-miR-3118
- hsa-miR-3145-3p
- hsa-miR-3149
- hsa-miR-3163
- hsa-miR-3171
- hsa-miR-3179
- hsa-miR-3180-3p
- hsa-miR-32-3p
- hsa-miR-325
- hsa-miR-337-3p
- hsa-miR-33a-3p
- hsa-miR-33b-3p
- hsa-miR-340-3p
- hsa-miR-340-5p
- hsa-miR-34b-3p
- hsa-miR-34c-5p
- hsa-miR-3681-3p
- hsa-miR-374a-3p
- hsa-miR-375-3p
- hsa-miR-379-3p
- hsa-miR-380-3p
- hsa-miR-409-5p
- hsa-miR-411-3p
- hsa-miR-4255
- hsa-miR-4267
- hsa-miR-4282
- hsa-miR-4300
- hsa-miR-4302
- hsa-miR-4330
- hsa-miR-466
- hsa-miR-488-3p
- hsa-miR-495-3p
- hsa-miR-499a-3p
- hsa-miR-510-5p
- hsa-miR-512-3p
- hsa-miR-515-3p
- hsa-miR-5195-3p
- hsa-miR-519e-3p
- hsa-miR-520g-3p
- hsa-miR-520h
- hsa-miR-532-3p
- hsa-miR-544a
- hsa-miR-545-3p
- hsa-miR-548a-5p
- hsa-miR-548b-3p
- hsa-miR-548c-3p
- hsa-miR-548d-3p
- hsa-miR-548h-5p
- hsa-miR-548i
- hsa-miR-548j-5p
- hsa-miR-548k
- hsa-miR-548l
- hsa-miR-548n
- hsa-miR-548o-3p
- hsa-miR-548w
- hsa-miR-548x-3p
- hsa-miR-550a-5p
- hsa-miR-559
- hsa-miR-562
- hsa-miR-567
- hsa-miR-569
- hsa-miR-570-3p
- hsa-miR-576-3p
- hsa-miR-577
- hsa-miR-578
- hsa-miR-582-3p
- hsa-miR-589-3p
- hsa-miR-590-3p
- hsa-miR-624-3p
- hsa-miR-634
- hsa-miR-7-1-3p
- hsa-miR-7-2-3p
- hsa-miR-802
- hsa-miR-877-3p
- hsa-miR-889-3p
- hsa-miR-920
- hsa-miR-935
- hsa-miR-939-5p

microRNA set: RAB21
